# Nijmegen breakage syndrome

Organism: Rattus norvegicus
Source: Rat Genome Database disease ontology annotations
Evidence codes: ISO sequence orthology; ISS sequence or structural similarity

A syndrome characterized by chromosomal instability, microcephaly, growth retardation, immunodeficiency, cellular hypersensitivity to X-rays, and predisposition to cancer that has material basis in homozygous or compound heterozygous mutation in NBN on chromosome 8q21.3.

Genes annotated directly (5):
- Flna (filamin A): ISO from ClinVar PMID:18414213
- Gck (glucokinase): ISO from ClinVar PMID:14517956
- Nbn (nibrin): ISO from OMIM; ISO from ClinVar PMID:10398434; ISO from CTD PMID:16521404; 1 more
- Ercc6 (ERCC excision repair 6, chromatin remodeling factor): ISO from ClinVar PMID:18414213
- Sdhb (succinate dehydrogenase complex iron sulfur subunit B): ISO from ClinVar PMID:15987702

Identifier: DOID:7400
Synonyms: ataxia-telangiectasia variant 1; ataxia-telangiectasia variant V1; At-V1; autosomal recessive nonsyndromal microcephaly with normal intelligence; Berlin Breakage Syndrome; Immunodeficiency, Microcephaly, And Chromosomal Instability
Parent terms: is a autosomal recessive disease; is a syndrome; is a DNA Repair-Deficiency Disorders
